Set: DUOX1
Species: Homo sapiens
Database: Harmonizome dataset Pathway Commons Protein-Protein Interactions
Description: dual oxidase 1. The protein encoded by this gene is a glycoprotein and a member of the NADPH oxidase family. The synthesis of thyroid hormone is catalyzed by a protein complex located at the apical membrane of thyroid follicular cells. This complex contains an iodide transporter, thyroperoxidase, and a peroxide generating system that includes proteins encoded by this gene and the similar DUOX2 gene. This protein is known as dual oxidase because it has both a peroxidase homology domain and a gp91phox domain. This protein generates hydrogen peroxide and thereby plays a role in the activity of thyroid peroxidase, lactoperoxidase, and in lactoperoxidase-mediated antimicrobial defense at mucosal surfaces. Two alternatively spliced transcript variants encoding the same protein have been described for this gene. [provided by RefSeq, Jul 2012] (NCBI Entrez Gene Database, 53905)
Link: http://www.ncbi.nlm.nih.gov/gene/53905
Set type: interacting protein
Association: protein-protein associations from low-throughput or high-throughput protein-protein interaction data
Measurement: association by data aggregation

Genes (62):
- A1BG (alpha-1-B glycoprotein)
- A2M (alpha-2-macroglobulin)
- AHSG (alpha 2-HS glycoprotein)
- ALB (albumin)
- APCS (amyloid P component, serum)
- APOA1 (apolipoprotein A1)
- APOA2 (apolipoprotein A2)
- APOA4 (apolipoprotein A4)
- APOC1 (apolipoprotein C1)
- APOC2 (apolipoprotein C2)
- APOC3 (apolipoprotein C3)
- APOE (apolipoprotein E)
- APOM (apolipoprotein M)
- C1R (complement C1r)
- C1S (complement C1s)
- C3 (complement C3)
- C4A (complement C4A (Chido/Rodgers blood group))
- C4BPA (complement component 4 binding protein alpha)
- C4BPB (complement component 4 binding protein beta)
- C6 (complement C6)
- CD5L (CD5 molecule like)
- CFH (complement factor H)
- CLU (clusterin)
- COL6A6 (collagen type VI alpha 6 chain)
- CP (ceruloplasmin)
- DNA2 (DNA replication helicase/nuclease 2)
- EPYC (epiphycan)
- F2 (coagulation factor II, thrombin)
- FGA (fibrinogen alpha chain)
- FGB (fibrinogen beta chain)
- FGG (fibrinogen gamma chain)
- FN1 (fibronectin 1)
- GC (GC vitamin D binding protein)
- GCC2 (GRIP and coiled-coil domain containing 2)
- HP (haptoglobin)
- HPR (haptoglobin-related protein)
- HRG (histidine rich glycoprotein)
- IGFALS (insulin like growth factor binding protein acid labile subunit)
- IGHG2 (immunoglobulin heavy constant gamma 2 (G2m marker))
- IGLC2 (immunoglobulin lambda constant 2)
- IGLL5 (immunoglobulin lambda like polypeptide 5)
- ITIH2 (inter-alpha-trypsin inhibitor heavy chain 2)
- ITIH4 (inter-alpha-trypsin inhibitor heavy chain 4)
- KIRREL1 (kirre like nephrin family adhesion molecule 1)
- KLC1 (kinesin light chain 1)
- KNG1 (kininogen 1)
- LUM (lumican)
- MYC (MYC proto-oncogene, bHLH transcription factor)
- OPTN (optineurin)
- ORM2 (orosomucoid 2)
- PLG (plasminogen)
- PON1 (paraoxonase 1)
- PON3 (paraoxonase 3)
- PRKACA (protein kinase cAMP-activated catalytic subunit alpha)
- SAA2 (serum amyloid A2)
- SAA4 (serum amyloid A4, constitutive)
- SPTLC2 (serine palmitoyltransferase long chain base subunit 2)
- TPO (thyroid peroxidase)
- TTR (transthyretin)
- TXNDC11 (thioredoxin domain containing 11)
- UBE2L3 (ubiquitin conjugating enzyme E2 L3)
- VTN (vitronectin)
